microRNA set: positive regulation of lipopolysaccharide-mediated signaling pathway
Species: Homo sapiens
Database: miEAA, miRPathDB GO Biological process mature

microRNAs (1):
- hsa-miR-146a-5p
